# HOXC10 (homeobox C10)

Organism: Homo sapiens
Source: ChEA3 tissue library, breast
Content: genes co-expressed with the factor in samples of this tissue

Co-expressed genes (300):
KAZALD1, HOXC11, CANT1, CTB-147C22.3, C11orf52, EFNA3, ACOT1, SOWAHA, TMEM268, WWC3, VPS26B, ACOT4, PRLR, TRPV6, COPZ1, POLR2H, VSIG10L, NCBP2, ERVV-2, DVL3, PCDHA3, CT45A3, RTN3, B4GAT1, BAHD1,
GAGE12F, GAGE12G, RTP1, SPINT1, LURAP1L, ELL3, ST14, RP11-680E19.2, HMX1, NXPH4, ABCC6P1, CKMT1B, PCDHB17P, RAB1B, KCNK2, TMEM139, GGT6, PPFIA3, GGCT, RHOT1, GAGE2A, ACOT6, XG, QPRT, CKMT1A,
PCDHA1, TMEM106C, TMEM184A, MCCC1, CRABP2, EIF2AK1, TIMM17B, TMEM270, CORO1B, PXMP4, TMEM132A, WDR53, P2RY6, RUSC1, OSBP, PCDHB8, SRPRA, NKX2-2, SLC29A2, TMBIM6, RAB5B, TSPAN13, PYGO2, RAB25, TMEM254,
REEP6, LRRIQ4, PRKAG1, NT5CP2, DHTKD1, ALG3, TMEM141, GAGE1, SYNGR2, ELF5, TP53I11, SPTLC2, TM9SF4, ZBTB42, PMVK, CS, NPEPPS, GSE1, KREMEN2, STT3A, PARL, IQANK1, KDELR2, HOXC4, TMEM45B,
FOXRED1, SEC62, REEP5, RP11-259P6.3, CELSR3, PADI3, DLX3, TFAP2A, BNIPL, LTAP1, EFHD1, AC145212.1, SLC61A1, GRINA, RNF26, PAK2, TMX2, GRPR, PACSIN1, CREB3L4, ZNF883, GPR107, YBX2, SMG7, PRPF19,
NECTIN4, DLG2, MTX1, TGFB3, MUC1, TSTD1, GPR158, KRT19, ROR2, RP4-765C7.2, OLFM1, SLC52A3, RAB5C, MAGEF1, FRG1FP, VPS37C, PPP4R4, SDHC, AP2M1, ARF3, BANF1, IQCE, PGCKA1, SLC22A23, ABCC11,
MAPK13, ADCY6, EIF2B5, SLC39A9, G6PC3, PTGER3, SYNGR1, NRSN2, ACOT2, CCDC6, SLC39A11, DHRS13, EPN3, SERPINA6, MRPL49, ETNK2, SH3BGR, SERF2, ARRDC1, DNAJB11, PCDHA5, DEGS2, CLIC3, EDN1, GBA1,
TMED4, ACVR1B, FYTTD1, PCP4L1, ABCA3, EI24, RP4-725G10.4, OR7E91P, P2RX2, TRPS1, DPAGT1, BST2, TMPRSS13, TM7SF2, AAR2, PIP4K2C, ZNF727, GAGE2E, SOX12, NDUFS2, GAGE10, GPRC5C, CAMK2N2, MAP6D1, CTNND1,
PCDHGA7, ANKRD22, FAM110A, ERBB3, KLRG2, TKFC, MYRFL, HOXC13, LOC440461, DAG1, PGR, MDH2, COPS5, HSPB8, FKBP4, MPP7, RP5-1028K7.3, ROM1, SCAMP3, FOXRED2, TFRC, LRRC73, SLC35A4, DNAJC19, OLFML3,
PYCR1, SLC35A2, PRR13, CNOT12, ENTPD2, PBX2, ZNF385A, USP21, TMEM135, SNX19, VCX3B, CSAG2, SLC46A3, SMIM19, RMI2, NHERF1, RPN2, PHF20, NIPSNAP1, PLA2G4F, EFNA4, NFRKB, OTOR, TMEM179B, FRAT2,
RNF208, TTC9, AGR2, SRSF9, PIGX, PCDHB5, FXR1, VIPR1, HELT, SLC39A1, PIGU, VCX2, MTARC2, CDK5RAP2, SOD3, ATP6V0C, GAGE13, GPR160, TP53I3, VCX3A, NDUFB5, MFN1, ALDH3B2, RAC1, C2CD2L,
HILPDA, VCX, ARF1, RP11-313P13.4, DYNLT2B, DCXR, USP30, RUBCN, IDH2, BNIP3P34, CCNK, MTCL2, MBTPS2, METTL27, SIRT4, DNALI1, TSFM, NSF, SEC24C, EIF4G1, UBQLN4, CLDN3, TESMIN, DNAL4, TJP3
